Organism: Homo sapiens
Source: Harmonizome dataset Pathway Commons Protein-Protein Interactions
Set type: interacting protein
Association: protein-protein associations from low-throughput or high-throughput protein-protein interaction data
Measurement: association by data aggregation

Genes (129):
- ACAD11 (acyl-CoA dehydrogenase family member 11)
- ACSL3 (acyl-CoA synthetase long chain family member 3)
- AIP (AHR interacting HSP90 co-chaperone)
- ALDH3A2 (aldehyde dehydrogenase 3 family member A2)
- AMOT (angiomotin)
- ANKRD28 (ankyrin repeat domain 28)
- ANKRD44 (ankyrin repeat domain 44)
- ARHGEF2 (Rho/Rac guanine nucleotide exchange factor 2)
- AURKA (aurora kinase A)
- BICD1 (BICD cargo adaptor 1)
- BICD2 (BICD cargo adaptor 2)
- BORA (BORA aurora kinase A activator)
- BTN1A1 (butyrophilin subfamily 1 member A1)
- C2CD5 (C2 calcium dependent domain containing 5)
- CACYBP (calcyclin binding protein)
- CEP97 (centrosomal protein 97)
- CETN1 (centrin 1)
- CETN2 (centrin 2)
- CETN3 (centrin 3)
- CHD4 (chromodomain helicase DNA binding protein 4)
- CNOT1 (CCR4-NOT transcription complex subunit 1)
- CNOT10 (CCR4-NOT transcription complex subunit 10)
- COPA (coat protein complex I subunit alpha)
- DCTPP1 (dCTP pyrophosphatase 1)
- DDX41 (DEAD-box helicase 41)
- DHX33 (DEAH-box helicase 33)
- DICER1 (dicer 1, ribonuclease III)
- DNAAF10 (dynein axonemal assembly factor 10)
- DNAJC11 (DnaJ heat shock protein family (Hsp40) member C11)
- DOCK6 (dedicator of cytokinesis 6)
- DOCK8 (dedicator of cytokinesis 8)
- DPCD (deleted in primary ciliary dyskinesia homolog (mouse))
- DST (dystonin)
- ECH1 (enoyl-CoA hydratase 1)
- ELP1 (elongator acetyltransferase complex subunit 1)
- ERLIN2 (ER lipid raft associated 2)
- F7 (coagulation factor VII)
- FABP3 (fatty acid binding protein 3)
- FANCI (FA complementation group I)
- FKBP5 (FKBP prolyl isomerase 5)
- GNL2 (G protein nucleolar 2)
- GTF3C3 (general transcription factor IIIC subunit 3)
- GTF3C4 (general transcription factor IIIC subunit 4)
- HACL2 (2-hydroxyacyl-CoA lyase 2)
- HADHA (hydroxyacyl-CoA dehydrogenase trifunctional multienzyme complex subunit alpha)
- HADHB (hydroxyacyl-CoA dehydrogenase trifunctional multienzyme complex subunit beta)
- HSPA4 (heat shock protein family A (Hsp70) member 4)
- HUWE1 (HECT, UBA and WWE domain containing E3 ubiquitin protein ligase 1)
- IFRD2 (interferon related developmental regulator 2)
- IGBP1 (immunoglobulin binding protein 1)
- IPO11 (importin 11)
- IPO7 (importin 7)
- IPO9 (importin 9)
- KNTC1 (kinetochore associated 1)
- KRR1 (KRR1 small subunit processome component)
- LATS1 (large tumor suppressor kinase 1)
- LATS2 (large tumor suppressor kinase 2)
- LIN28B (lin-28 RNA binding posttranscriptional regulator B)
- LPL (lipoprotein lipase)
- LRCH1 (leucine rich repeats and calponin homology domain containing 1)
- LRCH2 (leucine rich repeats and calponin homology domain containing 2)
- LRCH3 (leucine rich repeats and calponin homology domain containing 3)
- LRPPRC (leucine rich pentatricopeptide repeat containing)
- MAP4K4 (mitogen-activated protein kinase kinase kinase kinase 4)
- MCM6 (minichromosome maintenance complex component 6)
- MOB1A (MOB kinase activator 1A)
- MOB1B (MOB kinase activator 1B)
- MOB2 (MOB kinase activator 2)
- MPND (MPN domain containing)
- NUDC (nuclear distribution C, dynein complex regulator)
- NUDCD1 (NudC domain containing 1)
- NUP85 (nucleoporin 85)
- OSBPL6 (oxysterol binding protein like 6)
- PARP1 (poly(ADP-ribose) polymerase 1)
- PDCD2 (programmed cell death 2)
- PFDN2 (prefoldin subunit 2)
- PFDN5 (prefoldin subunit 5)
- PFDN6 (prefoldin subunit 6)
- PLK1 (polo like kinase 1)
- PPM1G (protein phosphatase, Mg2+/Mn2+ dependent 1G)
- PPP5C (protein phosphatase 5 catalytic subunit)
- PPP6C (protein phosphatase 6 catalytic subunit)
- PPP6R1 (protein phosphatase 6 regulatory subunit 1)
- PPP6R2 (protein phosphatase 6 regulatory subunit 2)
- PPP6R3 (protein phosphatase 6 regulatory subunit 3)
- PRKACA (protein kinase cAMP-activated catalytic subunit alpha)
- PRKDC (protein kinase, DNA-activated, catalytic subunit)
- PTHLH (parathyroid hormone like hormone)
- PTPN14 (protein tyrosine phosphatase non-receptor type 14)
- PWP2 (PWP2 small subunit processome component)
- RASSF5 (Ras association domain family member 5)
- RGPD4 (RANBP2 like and GRIP domain containing 4)
- RPN1 (ribophorin I)
- RUVBL2 (RuvB like AAA ATPase 2)
- SAV1 (salvador family WW domain containing protein 1)
- SGPL1 (sphingosine-1-phosphate lyase 1)
- SH3GLB2 (SH3 domain containing GRB2 like, endophilin B2)
- SHCBP1 (SHC binding and spindle associated 1)
- SHPRH (SNF2 histone linker PHD RING helicase)
- SIRT7 (sirtuin 7)
- SLC38A12 (solute carrier family 38 member 12)
- SLC39A7 (solute carrier family 39 member 7)
- SLX4IP (SLX4 interacting protein)
- SPAG9 (sperm associated antigen 9)
- SRPRA (SRP receptor subunit alpha)
- SRPRB (SRP receptor subunit beta)
- SRPX (sushi repeat containing protein X-linked)
- STIP1 (stress induced phosphoprotein 1)
- STK25 (serine/threonine kinase 25)
- STK3 (serine/threonine kinase 3)
- STK38L (serine/threonine kinase 38 like)
- STK4 (serine/threonine kinase 4)
- TBL3 (transducin beta like 3)
- TIPRL (TOR signaling pathway regulator)
- TMF1 (TATA element modulatory factor 1)
- TTC1 (tetratricopeptide repeat domain 1)
- TTF2 (transcription termination factor 2)
- TUBB6 (tubulin beta 6 class V)
- UBC (ubiquitin C)
- UBR5 (ubiquitin protein ligase E3 component n-recognin 5)
- USP10 (ubiquitin specific peptidase 10)
- USP36 (ubiquitin specific peptidase 36)
- USP44 (ubiquitin specific peptidase 44)
- USP49 (ubiquitin specific peptidase 49)
- UTP18 (UTP18 small subunit processome component)
- WDCP (WD repeat and coiled coil containing)
- WDR3 (WD repeat domain 3)
- WDR36 (WD repeat domain 36)
- YARS2 (tyrosyl-tRNA synthetase 2)

Set: ANKRD52
ankyrin repeat domain 52.  (NCBI Entrez Gene Database, 283373)
Link: http://www.ncbi.nlm.nih.gov/gene/283373
